# CLDN23

Organism: Homo sapiens
Source: Harmonizome dataset Pathway Commons Protein-Protein Interactions
Set type: interacting protein
Association: protein-protein associations from low-throughput or high-throughput protein-protein interaction data
Measurement: association by data aggregation

claudin 23. This gene encodes a member of the claudin family. Claudins are integral membrane proteins and components of tight junction strands. Tight junction strands serve as a physical barrier to prevent solutes and water from passing freely through the paracellular space between epithelial or endothelial cell sheets, and also play critical roles in maintaining cell polarity and signal transductions. This gene is expressed in germinal center B-cells, placenta and stomach as well as in colon tumor. This gene is down-regulated in intestinal type gastric cancer. [provided by RefSeq, Aug 2010] (NCBI Entrez Gene Database, 137075)

Genes (1):
UBR5

Link: http://www.ncbi.nlm.nih.gov/gene/137075
